Gentiana triflora: curated Gene Ontology annotations
Source: UniProt-GOA
Evidence codes: EXP inferred from experiment; IDA direct assay; ISS sequence or structural similarity; TAS traceable author statement

anthocyanin-containing compound biosynthetic process (biological process, GO:0009718)
- 5GT7 (Anthocyanidin 3-O-glucoside 5-O-glucosyltransferase): involved in, IDA PMID:18375606

flavone biosynthetic process (biological process, GO:0051553)
- UF6CGT1 (Isovitexin/isoorientin synthase UF6CGT1): involved in, IDA PMID:31399929

pigmentation (biological process, GO:0043473)
- 5GT7: involved in, TAS PMID:18375606

UDP-glycosyltransferase activity (molecular function, GO:0008194)
- UF6CGT1: enables, IDA PMID:31399929

anthocyanidin 3-O-glucosyltransferase activity (molecular function, GO:0047213)
- Q96493 (Anthocyanidin 3-O-glucosyltransferase): enables, EXP PMID:8819318

hexosyltransferase activity (molecular function, GO:0016758)
- 5GT7: enables, IDA PMID:18375606

thioredoxin-dependent peroxiredoxin activity (molecular function, GO:0140824)
- AFP1 (Peroxiredoxin Q, chloroplastic): enables, ISS
